Organism: Homo sapiens
Source: miEAA, GO Annotations indirect mature

microRNAs (155):
hsa-miR-381-3p hsa-miR-651-3p hsa-miR-4433b-5p hsa-miR-936 hsa-miR-4763-3p hsa-miR-204-5p hsa-miR-29b-2-5p hsa-miR-199b-3p hsa-miR-6883-5p hsa-miR-548ax hsa-miR-7106-5p hsa-miR-5011-5p hsa-miR-6799-5p hsa-miR-625-3p hsa-miR-1297 hsa-miR-659-3p hsa-miR-1263 hsa-miR-509-3-5p hsa-miR-7150 hsa-miR-6868-5p hsa-miR-5003-3p hsa-miR-6796-3p hsa-let-7a-3p hsa-miR-616-3p hsa-miR-150-3p
hsa-miR-6806-5p hsa-miR-127-3p hsa-miR-548ae-3p hsa-miR-1252-5p hsa-miR-425-5p hsa-miR-424-5p hsa-miR-490-3p hsa-miR-3689a-3p hsa-miR-125a-3p hsa-miR-6780b-3p hsa-miR-4736 hsa-miR-503-5p hsa-miR-548ao-5p hsa-miR-4728-5p hsa-miR-4645-3p hsa-miR-515-5p hsa-miR-548x-3p hsa-miR-7845-5p hsa-miR-548g-3p hsa-miR-4698 hsa-miR-1273h-5p hsa-miR-3671 hsa-miR-548n hsa-miR-221-3p hsa-miR-4533
hsa-miR-221-5p hsa-miR-548aj-3p hsa-miR-197-3p hsa-miR-1256 hsa-miR-6785-5p hsa-miR-6083 hsa-miR-320a-3p hsa-miR-4760-3p hsa-miR-3662 hsa-miR-29b-1-5p hsa-miR-552-5p hsa-miR-548l hsa-miR-215-5p hsa-miR-4755-5p hsa-miR-6876-5p hsa-miR-5695 hsa-miR-208a-5p hsa-miR-208b-5p hsa-miR-3689c hsa-miR-4433a-5p hsa-miR-7153-3p hsa-miR-193b-3p hsa-miR-548e-5p hsa-miR-3646 hsa-miR-26a-5p
hsa-miR-214-3p hsa-miR-548aq-3p hsa-miR-607 hsa-miR-1224-3p hsa-miR-519e-5p hsa-miR-320c hsa-let-7f-1-3p hsa-miR-6780a-5p hsa-miR-873-5p hsa-miR-5006-3p hsa-miR-222-5p hsa-miR-7159-5p hsa-miR-548am-3p hsa-miR-217-5p hsa-miR-6807-3p hsa-miR-606 hsa-miR-93-5p hsa-miR-299-5p hsa-miR-340-5p hsa-miR-5697 hsa-let-7c-5p hsa-miR-4646-3p hsa-miR-191-5p hsa-miR-4476 hsa-miR-5700
hsa-miR-190a-3p hsa-miR-211-5p hsa-miR-548j-3p hsa-miR-135a-3p hsa-miR-8073 hsa-miR-519d-5p hsa-miR-4465 hsa-miR-633 hsa-miR-300 hsa-miR-3129-5p hsa-miR-1260b hsa-miR-421 hsa-miR-4722-5p hsa-miR-6779-5p hsa-miR-4795-3p hsa-miR-410-3p hsa-miR-5692a hsa-miR-149-3p hsa-miR-1260a hsa-miR-192-5p hsa-miR-4418 hsa-miR-1207-5p hsa-miR-98-3p hsa-miR-4423-3p hsa-miR-548ah-3p
hsa-miR-623 hsa-miR-4666a-3p hsa-miR-3689b-3p hsa-miR-96-5p hsa-miR-30b-3p hsa-miR-199a-3p hsa-miR-4738-3p hsa-miR-1286 hsa-miR-5585-5p hsa-miR-4780 hsa-miR-26b-5p hsa-miR-335-5p hsa-miR-3606-3p hsa-miR-509-5p hsa-miR-199a-5p hsa-miR-30a-3p hsa-miR-6871-5p hsa-miR-513c-3p hsa-miR-769-3p hsa-miR-1277-5p hsa-miR-5582-5p hsa-miR-124-3p hsa-miR-513a-3p hsa-miR-3924 hsa-let-7b-3p
hsa-miR-1226-3p hsa-miR-205-3p hsa-miR-3622a-5p hsa-miR-6124 hsa-miR-5582-3p

microRNA set: ATF6-mediated unfolded protein response (GO:0036500)
